Gene list: Organic acidemia
Species: Homo sapiens
Database: Enrichr library Rare Diseases GeneRIF ARCHS4 Predictions
Set type: genes associated with a disease
Resource: https://www.ncbi.nlm.nih.gov/gene/about-generif

Genes (200):
UGT1A4, CREB3L3, SERPINA4, GATM, MBL2, SLC28A1, HRG, CYP4A11, ECHDC2, ACAT1, CYP2D6, ORM2, AFM, DPYS, ADI1, ACAA1, SLC2A2, ALDH1L1, C8B, TMEM176A, AGXT2, UGT2B4, CYP2C18, AKR7A3, UGT2B7,
AADAC, SUCLG2, ACSM2A, GLYATL1, KHK, ASL, TMPRSS6, INHBC, PROC, SLC10A1, ABCB4, SEC16B, PCK2, GPT, TST, UGT2B15, APOA5, ITIH4, PBLD, CYP2E1, SLC22A7, UGT1A1, CYP8B1, HAO1, F11,
AMBP, MPST, A1BG, OTC, AKR1C4, LDHD, ECHS1, FETUB, UROC1, DDT, MASP2, SERPINC1, ACOT12, CFHR3, RDH16, RGN, TAT, ORM1, F12, GLYAT, FMO3, PRODH2, EHHADH, CPB2, GRHPR,
APOC1, ADH1C, PLGLB2, ADH4, GNMT, SERPINA10, ALDH8A1, ACAA2, IDH2, SAA4, HPN, GJB1, ETFA, ALDH4A1, ENTPD5, PHYH, HJV, HAO2, NR1H4, ABCG8, ALDH2, SLC25A10, BHMT2, ARG1, MDH2,
ITIH1, PCK1, PIPOX, CYP2J2, RBP4, ALDOB, TKFC, UGT1A9, CPN2, GYS2, SLC27A5, F13B, BHMT, EPHX1, RP4-608O15.3, CMBL, C4BPA, TMEM82, ADH6, SDS, MTND4P20, ADH1A, STBD1, DCXR, APOC4-APOC2,
BAAT, DECR2, MLXIPL, CFHR1, HSD17B6, PON1, PAH, SHMT1, SULT2A1, IVD, C8A, CYP2C8, UQCRC1, ECH1, TDO2, CYP2B6, HDHD3, GBP7, HPX, ACOT2, PLG, PLA2G12B, C6, NR1I2, ACSM2B,
AOX1, MST1, CYP4A22, CYP4F2, HPD, MAT1A, ANG, EPHX2, CYB5A, KNG1, VTN, REEP6, NAT2, CFHR5, PC, ALDH6A1, ACSM5, RP5-966M1.6, BDH1, GHR, ANGPTL3, SLC22A1, ABCC6, APOF, HADHB,
SLC25A47, CES2, ACOX2, HP, CYP2A6, APOC3, C3P1, SLC38A3, SORD, HPR, GAMT, AGXT, SLCO1B1, ACY1, APOC2, MAOB, C9, APCS, CYP2C9, DMGDH, GLYCTK, F9, CFHR2, MTARC2, TFR2
